PYRIDABEN
Homo sapiens, Probes & Drugs

Targets (9):
- MEN1 (menin 1): biochemical pActivity 5.0
- GPR35 (G protein-coupled receptor 35): cellular pActivity 6.68
- CAWG_05553: cellular pActivity 6.49
- KMT2A (lysine methyltransferase 2A): biochemical pActivity 5.0
- GPR183 (G protein-coupled receptor 183): cellular pActivity 7.86
- NR2F2 (nuclear receptor subfamily 2 group F member 2): cellular pActivity 7.21
- SKA: biochemical pActivity 4.99
- GALR3 (galanin receptor 3): cellular pActivity 8.18
- RORC (RAR related orphan receptor C): biochemical pActivity 7.85
